cis-Golgi network
Drosophila melanogaster, Gene Ontology annotations

The network of interconnected tubular and cisternal structures located at the convex side of the Golgi apparatus, which abuts the endoplasmic reticulum.

Identifier: GO:0005801
Synonyms: cis Golgi network
Parent terms: is a intracellular membrane-bounded organelle; part of Golgi apparatus
Child terms with annotated genes: cis-Golgi network membrane (3)
Aspect: cellular component
Evidence codes: IBA biological aspect of ancestor; IDA direct assay; IEA electronic annotation; ISS sequence or structural similarity

Genes annotated directly (9):
- Syx5 (Syntaxin 5): located in, IDA PMID:7929581
- garz (gartenzwerg): located in, IDA PMID:22302994
- Yif1 (Yip1-interacting factor 1): located in, IDA PMID:29769219
- loj (logjam): located in, IDA PMID:17131401
- Gos28 (Golgi SNARE, 28 kDa): located in, IEA
- gammaCOP (Coat Protein (coatomer) gamma): located in, IDA PMID:18398480
- Slh (SLY-1 homologous): located in, ISS
- Cog3 (Component of oligomeric golgi complex 3): located in, IEA
- Yip1d1 (Yip1 domain-containing 1): located in, IDA PMID:29769219

Genes annotated directly: is active in, IBA (5):
- Trs33 (TRAPP subunit 33)
- KdelR (KDEL receptor)
- CG14971 (uncharacterized protein)
- CG6569 (uncharacterized protein)
- GM130 (Golgi matrix protein 130 kD)

Further genes annotated to more specific terms (3):
Golgin84 Bet3 Gmap
